Relations of Homo sapiens MEIS2 in curated interaction databases, through Pathway Commons

MEIS2 interacts with ACTB (IntAct/BioGRID) [PMID 28514442]; ADRA2C (IntAct/BioGRID) [PMID 32296183]; ANTKMT (IntAct/BioGRID) [PMID 32296183]; ANXA1 (IntAct/BioGRID) [PMID 25416956]; APP (BioGRID) [PMID 21832049]; ARNT2 (IntAct/BioGRID) [PMID 24722188]; ATXN7L1 (BioGRID) [PMID 33961781]; BMI1 (IntAct) [PMID 34316702]; BPIFA1 (IntAct/BioGRID) [PMID 32296183]; BRD4 (BioGRID) [PMID 35987950]; C1orf94 (IntAct/BioGRID) [PMID 25416956]; CARTPT (IntAct/BioGRID) [PMID 32296183]; CCDC120 (IntAct/BioGRID) [PMID 28514442, 33961781]; CCDC196 (IntAct/BioGRID) [PMID 25416956, 32296183]; CMTR1 (BioGRID) [PMID 33961781]; CRBN (BioGRID) [PMID 25043012, 30458989]; CTAG1A (IntAct/BioGRID) [PMID 32296183]; CTAG1B (IntAct/BioGRID) [PMID 32296183]; DGCR6 (BioGRID) [PMID 24722188]; DNAAF8 (IntAct/BioGRID) [PMID 28514442, 33961781]; EPS8 (BioGRID) [PMID 33961781]; FAM136A (IntAct/BioGRID) [PMID 32296183]; FAM168A (IntAct/BioGRID) [PMID 32296183]; FAM222A (IntAct/BioGRID) [PMID 28514442, 33961781]; FAM50A (BioGRID) [PMID 33961781].
MEIS2 interacts with GNB4 (BioGRID) [PMID 26186194]; HDGFL2 (BioGRID) [PMID 33961781]; HMGA1 (HPRD) [PMID 11834421]; HNRNPH1 (BioGRID) [PMID 26760575]; HOXA13 (HPRD) [PMID 15617687]; HOXA9 (HPRD) [PMID 15161102]; HOXB8 (HPRD) [PMID 11438208]; IGFBP6 (IntAct/BioGRID) [PMID 32296183]; ITGB3BP (IntAct/BioGRID) [PMID 32296183]; KRTAP10-8 (IntAct/BioGRID) [PMID 32296183]; KRTAP11-1 (IntAct/BioGRID) [PMID 32296183]; KRTAP13-1 (BioGRID) [PMID 32296183]; KRTAP19-2 (IntAct/BioGRID) [PMID 32296183]; KRTAP19-6 (IntAct/BioGRID) [PMID 32296183]; KRTAP22-1 (BioGRID) [PMID 32296183]; KRTAP6-1 (IntAct/BioGRID) [PMID 32296183]; KRTAP6-2 (IntAct/BioGRID) [PMID 32296183]; KRTAP6-3 (BioGRID) [PMID 32296183]; LMX1B (IntAct/BioGRID) [PMID 26186194, 28514442, 33961781]; LRPAP1 (BioGRID) [PMID 33961781]; MAB21L1 (IntAct/BioGRID) [PMID 26186194, 28514442, 33961781]; MAB21L2 (IntAct/BioGRID) [PMID 26186194, 28514442, 33961781]; MAGEA9 (BioGRID) [PMID 33961781]; MAGEA9B (BioGRID) [PMID 33961781]; MAP3K20 (BioGRID) [PMID 33961781].
MEIS2 interacts with MCCD1 (IntAct/BioGRID) [PMID 32296183]; MEIS1 (IntAct/BioGRID) [PMID 26186194, 28514442, 33961781]; MEIS3 (BioGRID) [PMID 26186194, 28514442]; MEIS3P1 (IntAct) [PMID 28514442]; MPP7 (BioGRID) [PMID 33961781]; NDUFB7 (IntAct/BioGRID) [PMID 32296183]; NOTO (IntAct/BioGRID) [PMID 32296183]; NUP58 (IntAct/BioGRID) [PMID 32296183]; OIP5 (IntAct/BioGRID) [PMID 32296183]; OSGIN1 (IntAct/BioGRID) [PMID 25416956, 31515488]; PBX1 (IntAct/BioGRID/HPRD) [PMID 11279116, 11834421, 20211142, 20553494, 26186194, 28514442 and 2 more]; PBX2 (IntAct/BioGRID/HPRD) [PMID 11438208, 26186194, 28514442, 33961781]; PBX3 (IntAct/BioGRID/HPRD) [PMID 11438208, 26186194, 28514442, 33961781]; PBX4 (IntAct/BioGRID) [PMID 26186194, 28514442, 32296183, 33961781]; PDX1 (HPRD) [PMID 11834421]; PIGL (IntAct/BioGRID) [PMID 26186194, 28514442, 33961781]; PKNOX1 (IntAct) [PMID 19559479]; POU2AF1 (IntAct/BioGRID) [PMID 32296183]; POU6F2 (IntAct/BioGRID) [PMID 32296183]; PPFIBP1 (BioGRID) [PMID 33961781]; PTK6 (IntAct/BioGRID) [PMID 32296183]; RBPMS (IntAct/BioGRID) [PMID 27107012]; RIGI (BioGRID) [PMID 32513696]; RIOX2 (BioGRID) [PMID 33961781]; RPS27A (DIP) [PMID 25043012].
MEIS2 interacts with RUSC1 (IntAct/BioGRID) [PMID 32296183]; SCT (IntAct/BioGRID) [PMID 32296183]; SCYL1 (BioGRID) [PMID 33961781]; SOX2 (IntAct/BioGRID) [PMID 23667531]; SP1 (BioGRID) [PMID 22028617]; SPMIP6 (IntAct/BioGRID) [PMID 32296183]; SQSTM1 (BioGRID) [PMID 14702098]; TBX2 (IntAct/BioGRID) [PMID 32296183]; TBX5 (BioGRID) [PMID 35182466]; TIMM10B (IntAct/BioGRID) [PMID 32296183]; TLX1 (IntAct/BioGRID) [PMID 16357834, 19559479]; TMOD3 (IntAct/BioGRID) [PMID 28514442]; TOMM34 (BioGRID) [PMID 33961781]; TRIM25 (IntAct/BioGRID) [PMID 20211142]; TRIM42 (IntAct/BioGRID) [PMID 32296183]; TSHZ1 (BioGRID) [PMID 33961781]; UBA52 (DIP) [PMID 25043012]; UBB (DIP) [PMID 25043012]; UBC (IntAct/DIP) [PMID 25043012]; VGLL1 (IntAct/BioGRID) [PMID 32296183]; XCL1 (IntAct) [PMID 33179750]; ZNHIT3 (IntAct/BioGRID) [PMID 20211142].